# protein-membrane adaptor activity

Organism: Escherichia coli K-12
Source: Gene Ontology annotations
Aspect: molecular function
Evidence codes: IBA biological aspect of ancestor

The binding activity of a molecule that brings together a protein or a protein complex with a membrane, either via membrane lipid binding or by interacting with a membrane protein, to establish or maintain the localization of the protein, protein complex or organelle.

Genes annotated directly (1):
- ftsA (cell division protein FtsA): enables, IBA

Identifier: GO:0043495
Synonyms: protein membrane adaptor; protein membrane adaptor activity
Parent terms: is a protein-macromolecule adaptor activity
